Compound: PMID29671355-Compound-25
Species: Homo sapiens
Database: Probes & Drugs

Targets (12):
- HDAC1 (histone deacetylase 1): biochemical pActivity 6.76
- HDAC10 (histone deacetylase 10): biochemical pActivity 5.37
- HDAC11 (histone deacetylase 11): biochemical pActivity 5.55
- HDAC2 (histone deacetylase 2): biochemical pActivity 5.27
- HDAC3 (histone deacetylase 3): biochemical pActivity 5.88
- HDAC4 (histone deacetylase 4): biochemical pActivity 5.48
- HDAC5 (histone deacetylase 5): biochemical pActivity 6.29
- HDAC6 (histone deacetylase 6): biochemical pActivity 9.02
- HDAC7 (histone deacetylase 7): biochemical pActivity 5.72
- HDAC8 (histone deacetylase 8): biochemical pActivity 7.57
- HDAC9 (histone deacetylase 9): biochemical pActivity 5.85
- NCOR2 (nuclear receptor corepressor 2): biochemical pActivity 5.88
